Organism: Homo sapiens
Source: miEAA, NPInter precursor

microRNAs (2):
hsa-mir-99b, hsa-mir-99a

microRNA set: NONHSAG049733
